Organism: Homo sapiens
Source: Enrichr library Jensen DISEASES
Set type: genes associated with a disease
Resource: http://diseases.jensenlab.org/

Genes (13):
- LRIG2 (leucine rich repeats and immunoglobulin like domains 2)
- RPS24 (ribosomal protein S24)
- MEOX2 (mesenchyme homeobox 2)
- KIDINS220 (kinase D interacting substrate 220)
- KLHL24 (kelch like family member 24)
- P2RX2 (purinergic receptor P2X 2)
- SLC18A3 (solute carrier family 18 member A3)
- RUSF1 (RUS family member 1)
- ATP2B3 (ATPase plasma membrane Ca2+ transporting 3)
- GBE1 (1,4-alpha-glucan branching enzyme 1)
- PIP5K1C (phosphatidylinositol-4-phosphate 5-kinase type 1 gamma)
- HPSE2 (heparanase 2 (inactive))
- P2RX3 (purinergic receptor P2X 3)

Gene list: Neurogenic bladder
